Gene set: COR-L23
Species: Homo sapiens
Database: Harmonizome dataset COSMIC Cell Line Gene CNV Profiles
Description: disease: carcinoma, large cell (Cell Line Ontology, CLO_0002585)
Set type: cell line
Association: gene-cell line associations by copy number variation of gene across cell lines
Measurement: copy number variation by microarray

High copy number (90):
- SNORA7B (small nucleolar RNA, H/ACA box 7B)
- PLXND1 (plexin D1)
- MBD4 (methyl-CpG binding domain 4, DNA glycosylase)
- IFT122 (intraflagellar transport 122)
- H1-8 (H1.8 linker histone)
- RHO (rhodopsin)
- H1-10-AS1 (H1-10 antisense RNA 1)
- H1-10 (H1.10 linker histone)
- RPL32P3 (ribosomal protein L32 pseudogene 3)
- EFCAB12 (EF-hand calcium binding domain 12)
- CNBP (CCHC-type zinc finger nucleic acid binding protein)
- ISY1-RAB43 (ISY1-RAB43 readthrough)
- TMCC1 (transmembrane and coiled-coil domain family 1)
- GP9 (glycoprotein IX platelet)
- RAB43 (RAB43, member RAS oncogene family)
- ISY1 (ISY1 spliceosome associated protein)
- TRH (thyrotropin releasing hormone)
- COPG1 (coat protein complex I subunit gamma 1)
- C3orf22 (chromosome 3 open reading frame 22)
- PRR23E (PRR23 family member E)
- DNAJB8-AS1 (DNAJB8 antisense RNA 1)
- ALDH1L1-AS2 (ALDH1L1 antisense RNA 2)
- DNAJB8 (DnaJ heat shock protein family (Hsp40) member B8)
- LOC90246 (uncharacterized LOC90246)
- RAB7A (RAB7A, member RAS oncogene family)
- CFAP100 (cilia and flagella associated protein 100)
- ACAD9 (acyl-CoA dehydrogenase family member 9)
- RUVBL1 (RuvB like AAA ATPase 1)
- SNORA24 (small nucleolar RNA, H/ACA box 24)
- EEFSEC (eukaryotic elongation factor, selenocysteine-tRNA specific)
- PLXNA1 (plexin A1)
- MCM2 (minichromosome maintenance complex component 2)
- UROC1 (urocanate hydratase 1)
- ZXDC (ZXD family zinc finger C)
- TXNRD3 (thioredoxin reductase 3)
- GATA2 (GATA binding protein 2)
- CFAP92 (cilia and flagella associated protein 92 (putative))
- CHST13 (carbohydrate sulfotransferase 13)
- RPN1 (ribophorin I)
- NUP210P1 (nucleoporin 210 pseudogene 1)
- TPRA1 (transmembrane protein adipocyte associated 1)
- CHCHD6 (coiled-coil-helix-coiled-coil-helix domain containing 6)
- EFCC1 (EF-hand and coiled-coil domain containing 1)
- SEC61A1 (SEC61 translocon subunit alpha 1)
- MUC13 (mucin 13, cell surface associated)
- ABTB1 (ankyrin repeat and BTB domain containing 1)
- KBTBD12 (kelch repeat and BTB domain containing 12)
- KLF15 (KLF transcription factor 15)
- LOC653712
- PODXL2 (podocalyxin like 2)
- LINC01565 (long independently transcribed non-coding RNA 1565)
- MGLL (monoglyceride lipase)
- ITGB5 (integrin subunit beta 5)
- ALDH1L1-AS1 (ALDH1L1 antisense RNA 1)
- SLC12A8 (solute carrier family 12 member 8)
- SLC41A3 (solute carrier family 41 member 3)
- MIR5092 (microRNA 5092)
- SNX4 (sorting nexin 4)
- ZNF148 (zinc finger protein 148)
- ALDH1L1 (aldehyde dehydrogenase 1 family member L1)
- HEG1 (heart development protein with EGF like domains 1)
- MIR548I1 (microRNA 548i-1)
- ALG1L1P (ALG1 like 1, pseudogene)
- OSBPL11 (oxysterol binding protein like 11)
- ROPN1B (rhophilin associated tail protein 1B)
- FAM86JP (family with sequence similarity 86 member J, pseudogene)
- TSPAN9 (tetraspanin 9)
- TULP3 (TUB like protein 3)
- TEAD4 (TEA domain transcription factor 4)
- FGF23 (fibroblast growth factor 23)
- CCND2 (cyclin D2)
- TIGAR (TP53 induced glycolysis regulatory phosphatase)
- LINC00861 (long independently transcribed non-coding RNA 861)
- LRATD2 (LRAT domain containing 2)
- PARP11 (poly(ADP-ribose) polymerase family member 11)
- PRMT8 (protein arginine methyltransferase 8)
- MIR1206 (microRNA 1206)
- MIR1205 (microRNA 1205)
- MIR1207 (microRNA 1207)
- LINC02912 (long independently transcribed non-coding RNA 2912)
- CCAT1 (colon cancer associated transcript 1)
- POU5F1B (POU class 5 homeobox 1B)
- RASSF8 (Ras association domain family member 8)
- RASSF8-AS1 (RASSF8 antisense RNA 1)
- MIR4302 (microRNA 4302)
- ETFRF1 (electron transfer flavoprotein regulatory factor 1)
- DNAI7 (dynein axonemal intermediate chain 7)
- KRAS (KRas proto-oncogene, GTPase)
- MIR1204 (microRNA 1204)
- PVT1 (Pvt1 oncogene)

Low copy number (2):
- ATP2B1 (ATPase plasma membrane Ca2+ transporting 1)
- ALG1L2 (ALG1 chitobiosyldiphosphodolichol beta-mannosyltransferase like 2)
